# ZNF254 (zinc finger protein 254)

Organism: Homo sapiens
Source: ChEA3 tissue library, colon
Content: genes co-expressed with the factor in samples of this tissue

Co-expressed genes (300):
ZNF141, GANC, FGD4, DOP1A, ATAD2B, ZNF701, ZNF91, ZNF43, ZNF736, ACTR3C, USP53, RP11-255H23.2, ZNF649, ZNF808, DIP2C-AS1, CARMIL1, ZNF28, SUGT1, PHC3, MCTP2, ZFP3, DNAI4, PEX13, NUDT12, MTERF1,
ZNF417, ELF2, ANKS4B, INO80D, ARMCX4, CDKAL1, BAZ2B, STX17, UEVLD, ANK3, PIGR, NXPE2, DPP8, NR3C2, SSBP2, DENND1B, SCAPER, POU2F1, STX7, DIAPH2, SGK3, ZNF708, TAOK3, DENND4C, HMBOX1,
RNPC3, RFFL, TBCK, MBD5, GCOM1, PIGL, SULT1B1, ANKAR, PKN2, ZNF654, GDAP2, PGGT1B, CPEB3, DET1, EPC1, ZNF292, SNAPC3, NCOR1, ZNF507, NR5A2, STAM2, PDE3A, NHSL1, CPEB2, TTC39B,
PPARGC1A, ZNRF2, SLC35A3, ZNF606, SEMA6A, ZNF790, CRACR2A, STAMBPL1, PRPF18, PDSS2, UBR3, ARHGEF38, ZNF69, COBLL1, NGLY1, TTC14, AP5M1, KIF16B, ZNF717, AFF1, ZNF814, SDCCAG8, RMDN2, LINS1, ABHD18,
PCBD2, ZNF678, CHN2, GPATCH2L, RNF14, IGF1, NFIB, FAM177A1, CPT2, PRELID2, CAMK2D, MON2, FMN1, SAR1B, SLC25A53, SLC38A6, PIAS1, OXNAD1, RP11-849H4.2, PTPN4, ZNF81, PLA2G12A, SLC44A3-AS1, ZNF321P, WASL,
NAALADL2, RBKS, GPR160, CHD9, NOTCH2NLA, ZNF718, METTL15, AK9, ZNF573, NXPE1, MAP2K6, FAM135A, DNM3, CNTN4, TRMT2B, PRORP, ALDH6A1, HACE1, SNX13, CDKL1, RNLS, GPATCH2, ZNF396, ZNF112, RMDN1,
MMAA, BTBD3, PIP5K1B, CTTNBP2NL, GCFC2, NSUN3, FRG1HP, PPP2R3A, ST7L, TRIM38, ZNF681, LRIG3, ZNF577, GRHL2, ZNF682, AC024560.3, BROX, STPG1, RP11-1023L17.1, DCAF6, TTC23, RELCH, ARB2A, ZNF586, SIDT1,
CREBRF, CDC14A, TMLHE, PTGES3L, NIPAL1, PPP4R3B, ZNF226, RASEF, TAMM41, FAM120AOS, ZDHHC13, CRYZL1, TENT2, CARF, CNOT4, CCNT2, CCDC7, KATNBL1, PGCKA1, ATP7A, FSAF1, CYB5R4, ZNF280D, SYNJ2BP-COX16, FOXP1,
CTPS2, HYKK, RP11-286N22.8, MANSC1, DEPTOR, NFIA, SLC30A7, SFXN5, PLD1, ZSWIM1, TMEM144, DCAF10, ZNF595, SMAP1, NRXN1, BCL2L14, AKAP5, DCUN1D1, USP30, NUDT16L2P, ATXN7L1, SPRYD4, XRN1, SMIM14, ZNF345,
ARID4B, ATXN1, SHPRH, MITD1, AP3S2, LMBRD1, LXN, FAXDC2, SLC2A13, ANKRD44, SLC35F5, BRINP3, FNDC3B, TTLL5, ALG9, NDUFV3, NCK1, WDFY1, FMO5, HERC2P4, TMEM238L, AP5S1, ZNF737, PPP1R2, RNF146,
HDAC9, ALG11, RBM7, SDHAP1, ZNF841, UGDH, POLR1HASP, USP6NL, ENTPD5, DMXL1, NPHP3-ACAD11, INHCAP, POLI, ZNF71, NDUFS1, ZNF529, ZNF799, RAD52, DPH6, ZNF845, ANKMY1, KDM4C, IQGAP1, ANKRD20A11P, STAU2,
PJA2, FAM13A, ZFP64, ANO5, TCP11L2, RNASEL, ANKRD26, BMS1P1, LONRF3, PANK3, TNFSF10, GFOD1, CCL28, SMPDL3A, TRNT1, TCP11L1, TC2N, ZNF727, NMNAT1, MIER1, GOSR1, ARL17B, ALG14, PIGN, ZNF767P
